# translation release factor complex

Organism: Sus scrofa
Source: Gene Ontology annotations
Aspect: cellular component
Evidence codes: IBA biological aspect of ancestor; IEA electronic annotation

A heterodimeric complex involved in the release of a nascent polypeptide chain from a ribosome.

Genes annotated directly (3):
- ETF1 (eukaryotic translation termination factor 1): part of, IBA; IEA
- GSPT1 (G1 to S phase transition 1): part of, IBA; IEA
- GSPT2 (G1 to S phase transition 2): part of, IBA; IEA

Identifier: GO:0018444
Synonyms: eukaryotic peptide chain release factor
Parent terms: is a protein-containing complex; part of cytoplasm
